# hypomyelinating leukodystrophy 9

Organism: Mus musculus
Source: Alliance of Genome Resources disease annotations
Evidence codes: IEA electronic annotation

A hypomyelinating leukodystrophy characterized by delayed psychomotor development, spasticity, and nystagmus starting in the first year of life that has material basis in compound heterozygous mutation in the RARS gene on chromosome 5q34.

Associated genes (1):
- Rars1 (arginyl-tRNA synthetase 1): implicated via orthology, IEA based on RARS1 (Hsa)

Identifier: DOID:0060791
Synonyms: HLD9; RARS1-RELATED CONDITION; RARS-related autosomal recessive hypomyelinating leukodystrophy; RARS-RELATED DISORDERS
Parent terms: is a autosomal recessive disease; is a hypomyelinating leukodystrophy
